Gene set: MP_INCREASED_CIRCULATING_INTERLEUKIN_10_LEVEL
Species: Mus musculus
Database: MSigDB 2026.2.Mm, Mammalian Phenotype Ontology
Description: increase in the amount in the blood of a cytokine produced by a variety of cell types, including T-cells, monocytes, dendritic cells and epithelial cells that exerts a variety of effects on immunoregulation and inflammation
Exact source: MP:0008593

Members (25):
Ptpn6, Olr1, Apex1, Clec4a2, Il6, Itgal, Tfpi2, Osmr, Ccl2, Mir146, Unc93b1, Fos, Tnfaip8l2, Foxp3, Sirt3, Sting1, Prf1, Pcsk1, Itln1, Pip4k2c, Nfil3, Dusp1, Tbk1, Cyrib, Tlr7
